GO term: cytokine precursor processing
Species: Macaca mulatta
Database: Gene Ontology annotations
Description: The cleavage of a peptide bond in a precursor form of a cytokine, resulting in the mature (active) form of the cytokine.
Identifier: GO:0140447
Parent terms: is a signaling receptor ligand precursor processing; part of cytokine production
Aspect: biological process
Evidence codes: IEA electronic annotation

Genes annotated directly: involved in, IEA (4):
- PCSK5 (proprotein convertase subtilisin/kexin type 5)
- FURIN (furin, paired basic amino acid cleaving enzyme)
- CMA1 (chymase 1)
- ADAM17 (ADAM metallopeptidase domain 17)
